microRNA set: M band
Species: Homo sapiens
Database: miEAA, miRPathDB GO Cellular component mature

microRNAs (2):
- hsa-miR-615-3p
- hsa-miR-877-3p
